GO term: protein lipidation involved in autophagosome assembly
Species: Mus musculus
Database: Gene Ontology annotations
Description: The protein lipidation process by which phosphatidylethanolamine is conjugated to a protein of the ATG8 family, leading to membrane insertion of the protein as a step in autophagosome assembly.
Identifier: GO:0061739
Parent terms: is a C-terminal protein lipidation; part of autophagosome assembly
Aspect: biological process
Evidence codes: IDA direct assay; IMP mutant phenotype; ISO sequence orthology

Genes annotated directly (3):
- Atg16l1 (autophagy related 16 like 1): acts upstream of or within, IDA PMID:24954904
- Atg5 (autophagy related 5): acts upstream of or within, IMP PMID:23918802
- Wipi2 (WD repeat domain, phosphoinositide interacting 2): acts upstream of or within, IDA PMID:24954904

Genes annotated directly: involved in, ISO (4):
Irgm1, Atg7, Irgm2, Igtp
